Curated Gene Ontology annotations of one organism
Evidence codes: ISS sequence or structural similarity

cytoplasm (cellular component, GO:0005737)
- P28996 (Elongation factor 2): located in, ISS

mitochondrial inner membrane (cellular component, GO:0005743)
- P31692 (ADP/ATP translocase): located in, ISS

ATP:ADP antiporter activity (molecular function, GO:0005471)
- P31692: enables, ISS

GTPase activity (molecular function, GO:0003924)
- P28996: enables, ISS

Organism: Parachlorella kessleri
